# small pituitary gland

Organism: Mus musculus (genes given as human orthologs)
Source: Harmonizome dataset MPO Gene-Phenotype Associations
Set type: phenotype
Association: gene-phenotype associations from phenotyping studies of knockout mice
Measurement: association by various assays depending on phenotype

An abnormally decreased size of the pituitary gland. (Human Phenotype Ontology, HP_0012506)

Genes (22):
CSHL1 DDR2 DISP1 GHR GHRH GHRHR GSX1 HES1 HMX2 HMX3 INSM1 IRS2 MARK2 MBD5 NDST1 PITX2 PROP1 PTPRS SERP1 SIM1 SIX6 SLC6A3

Link: http://www.informatics.jax.org/searches/Phat.cgi?id=MP:0005361
